Organism: Homo sapiens
Source: Enrichr library DisGeNET
Set type: genes associated with a disease
Resource: https://www.disgenet.org

Genes (43):
AGER ALB APC APOA1 AXIN2 B2M BGN CASP3 COL11A1 CTSE CYLD CYP2A7 EPO GPSM2 GSN IL10 KRAS LCN2 LYZ MFT2 MIA MIA-RAB4B MLH1 MMP9 MSH2
MUTYH NGF NLRP3 NPPB NTF3 NUDT1 PLA2G2A PPP1R1A PTGS2 PYY RBP4 RDH5 RLBP1 TNMD TSC1 TTR VEGFA VIP

Set: AMYLOIDOSIS, HEREDITARY, TRANSTHYRETIN-RELATED
